glucan metabolic process
Drosophila melanogaster, Gene Ontology annotations

The chemical reactions and pathways involving glucans, polysaccharides consisting only of glucose residues.

Identifier: GO:0044042
Synonyms: glucan metabolism
Parent terms: is a polysaccharide metabolic process
Child terms with annotated genes: glycogen metabolic process (26); glucan biosynthetic process (6); glucan catabolic process (16)
Aspect: biological process
Evidence codes: IEA electronic annotation

Genes annotated directly (1):
- AGBE (1,4-Alpha-Glucan Branching Enzyme): involved in, IEA

Further genes annotated to more specific terms (25):
- Atg1 (Autophagy-related 1)
- Atg10 (Autophagy-related 10)
- Atg12 (Autophagy-related 12)
- Atg16 (Autophagy-related 16)
- Atg17 (Autophagy-related 17)
- Atg18a (Autophagy-related 18a)
- Atg18b (Autophagy-related 18b)
- Atg2 (Autophagy-related 2)
- Atg3 (Autophagy-related 3)
- Atg5 (Autophagy-related 5)
- Atg6 (Autophagy-related 6)
- Atg9 (Autophagy-related 9)
- Axn (Axin)
- CG11975 (uncharacterized protein)
- CG7766 (uncharacterized protein)
- CG8475 (uncharacterized protein)
- CG9485 (uncharacterized protein)
- Glyp (Glycogen phosphorylase)
- Glys (Glycogen synthase)
- Gyg (Glycogenin)
- MFS16 (Major Facilitator Superfamily Transporter 16)
- Pgm1 (Phosphoglucose mutase 1)
- PhKgamma (Phosphorylase kinase gamma)
- sgg (shaggy)
- UGP (UDP-glucose pyrophosphorylase)
